Gene set: alpha1
Organism: Homo sapiens
Source: Harmonizome dataset GeneRIF Biological Term Annotations
Set type: biological term
Association: gene-biological term associations from literature-supported statements describing functions of genes
Measurement: association by literature curation

Genes (137):
- ABO (ABO, alpha 1-3-N-acetylgalactosaminyltransferase and alpha 1-3-galactosyltransferase)
- ADAP1 (ArfGAP with dual PH domains 1)
- ADRA1A (adrenoceptor alpha 1A)
- ADRA1B (adrenoceptor alpha 1B)
- ADRA1D (adrenoceptor alpha 1D)
- ADRB2 (adrenoceptor beta 2)
- AMBP (alpha-1-microglobulin/bikunin precursor)
- APOA1 (apolipoprotein A1)
- APOC1 (apolipoprotein C1)
- APOC3 (apolipoprotein C3)
- APOE (apolipoprotein E)
- ATP1A1 (ATPase Na+/K+ transporting subunit alpha 1)
- ATP1A2 (ATPase Na+/K+ transporting subunit alpha 2)
- ATP1A3 (ATPase Na+/K+ transporting subunit alpha 3)
- ATP1B1 (ATPase Na+/K+ transporting subunit beta 1)
- ATP1B2 (ATPase Na+/K+ transporting subunit beta 2)
- CABP1 (calcium binding protein 1)
- CACNA1A (calcium voltage-gated channel subunit alpha1 A)
- CACNA1C (calcium voltage-gated channel subunit alpha1 C)
- CACNA1F (calcium voltage-gated channel subunit alpha1 F)
- CALM1 (calmodulin 1)
- CAMP (cathelicidin antimicrobial peptide)
- CD1E (CD1e molecule)
- CD59 (CD59 molecule (CD59 blood group))
- CDH1 (cadherin 1)
- CDH5 (cadherin 5)
- CDKN1A (cyclin dependent kinase inhibitor 1A)
- CFTR (CF transmembrane conductance regulator)
- CHKA (choline kinase alpha)
- CHKB (choline kinase beta)
- CHRNA3 (cholinergic receptor nicotinic alpha 3 subunit)
- CLIC1 (CLIC family member 1)
- COL12A1 (collagen type XII alpha 1 chain)
- COL1A1 (collagen type I alpha 1 chain)
- COL1A2 (collagen type I alpha 2 chain)
- COL3A1 (collagen type III alpha 1 chain)
- COL4A1 (collagen type IV alpha 1 chain)
- COL4A5 (collagen type IV alpha 5 chain)
- COL5A1 (collagen type V alpha 1 chain)
- COL6A1 (collagen type VI alpha 1 chain)
- COL6A2 (collagen type VI alpha 2 chain)
- CRBN (cereblon)
- CTNNB1 (catenin beta 1)
- CTSD (cathepsin D)
- DEFA1 (defensin alpha 1)
- DEFB1 (defensin beta 1)
- DEFB4A (defensin beta 4A)
- EGR1 (early growth response 1)
- EIF3B (eukaryotic translation initiation factor 3 subunit B)
- EIF3J (eukaryotic translation initiation factor 3 subunit J)
- ELAVL1 (ELAV like RNA binding protein 1)
- ENO2 (enolase 2)
- FIS1 (fission, mitochondrial 1)
- FUT1 (fucosyltransferase 1 (H blood group))
- GABRA1 (gamma-aminobutyric acid type A receptor subunit alpha1)
- GABRA3 (gamma-aminobutyric acid type A receptor subunit alpha3)
- GABRA6 (gamma-aminobutyric acid type A receptor subunit alpha6)
- GABRB2 (gamma-aminobutyric acid type A receptor subunit beta2)
- GABRB3 (gamma-aminobutyric acid type A receptor subunit beta3)
- GABRE (gamma-aminobutyric acid type A receptor subunit epsilon)
- GABRG2 (gamma-aminobutyric acid type A receptor subunit gamma2)
- GCG (glucagon)
- GLRA1 (glycine receptor alpha 1)
- GLRA2 (glycine receptor alpha 2)
- GLRB (glycine receptor beta)
- GNAI1 (G protein subunit alpha i1)
- GUCY1A1 (guanylate cyclase 1 soluble subunit alpha 1)
- GUCY1B1 (guanylate cyclase 1 soluble subunit beta 1)
- HAMP (hepcidin antimicrobial peptide)
- HBA1 (hemoglobin subunit alpha 1)
- HBA2 (hemoglobin subunit alpha 2)
- HFE (homeostatic iron regulator)
- HLA-A (major histocompatibility complex, class I, A)
- HLA-B (major histocompatibility complex, class I, B)
- HLA-C (major histocompatibility complex, class I, C)
- HP (haptoglobin)
- HSPD1 (heat shock protein family D (Hsp60) member 1)
- IDO1 (indoleamine 2,3-dioxygenase 1)
- IGHA1 (immunoglobulin heavy constant alpha 1)
- IL13 (interleukin 13)
- IL13RA1 (interleukin 13 receptor subunit alpha 1)
- IREB2 (iron responsive element binding protein 2)
- ITGA1 (integrin subunit alpha 1)
- ITGA2 (integrin subunit alpha 2)
- ITGA3 (integrin subunit alpha 3)
- ITGA4 (integrin subunit alpha 4)
- ITGA5 (integrin subunit alpha 5)
- ITGA7 (integrin subunit alpha 7)
- ITGB1 (integrin subunit beta 1)
- ITGB3 (integrin subunit beta 3)
- ITGB4 (integrin subunit beta 4)
- KIF13B (kinesin family member 13B)
- KIR3DL1 (killer cell immunoglobulin like receptor, three Ig domains and long cytoplasmic tail 1)
- KPNA1 (karyopherin subunit alpha 1)
- KPNA2 (karyopherin subunit alpha 2)
- KPNA4 (karyopherin subunit alpha 4)
- KPNA6 (karyopherin subunit alpha 6)
- KRAS (KRas proto-oncogene, GTPase)
- LAMA1 (laminin subunit alpha 1)
- LAMA4 (laminin subunit alpha 4)
- LAMA5 (laminin subunit alpha 5)
- LAMB1 (laminin subunit beta 1)
- LAMC1 (laminin subunit gamma 1)
- MDM2 (MDM2 proto-oncogene)
- MIR155 (microRNA 155)
- MMP12 (matrix metallopeptidase 12)
- MYC (MYC proto-oncogene, bHLH transcription factor)
- NDEL1 (nudE neurodevelopment protein 1 like 1)
- NFE2L2 (NFE2 like bZIP transcription factor 2)
- NHERF1 (NHERF family PDZ scaffold protein 1)
- NME1 (NME/NM23 nucleoside diphosphate kinase 1)
- ORM1 (orosomucoid 1)
- ORM2 (orosomucoid 2)
- PAFAH1B1 (platelet activating factor acetylhydrolase 1b regulatory subunit 1)
- PAFAH1B2 (platelet activating factor acetylhydrolase 1b catalytic subunit 2)
- PAFAH1B3 (platelet activating factor acetylhydrolase 1b catalytic subunit 3)
- PLSCR4 (phospholipid scramblase 4)
- PRKAA1 (protein kinase AMP-activated catalytic subunit alpha 1)
- PRKAA2 (protein kinase AMP-activated catalytic subunit alpha 2)
- PRKCZ (protein kinase C zeta)
- PRL (prolactin)
- PRPF31 (pre-mRNA processing factor 31)
- PTP4A3 (protein tyrosine phosphatase 4A3)
- PYHIN1 (pyrin and HIN domain family member 1)
- RARA (retinoic acid receptor alpha)
- SCN1A (sodium voltage-gated channel alpha subunit 1)
- SERPINA1 (serpin family A member 1)
- SERPINA3 (serpin family A member 3)
- SPTA1 (spectrin alpha, erythrocytic 1)
- STAT1 (signal transducer and activator of transcription 1)
- TAPBP (TAP binding protein)
- TFRC (transferrin receptor)
- TGFB3 (transforming growth factor beta 3)
- THRA (thyroid hormone receptor alpha)
- THRB (thyroid hormone receptor beta)
- TLR9 (toll like receptor 9)
- TSG101 (tumor susceptibility 101)
